Organism: Homo sapiens
Source: DisGeNET, all sources
Class: Pathologic Function

Score 0.1 to 0.3 (23):
AEBP1, DST, C1R, C1S, COL1A1, COL1A2, COL3A1, COL5A1, COL7A1, COL17A1, ITGA6, ITGB4, KRT5, KRT14, LAMA3, LAMB3, LAMC2, MMP1, PLEC, B4GALT7, FKBP14, ADSS1, CARMIL2

Disease: Atrophic scar
UMLS: C0162154
